Organism: Homo sapiens
Source: miEAA, GO Annotations indirect mature

microRNAs (106):
- hsa-miR-8055
- hsa-miR-6854-5p
- hsa-miR-583
- hsa-miR-4722-5p
- hsa-miR-6165
- hsa-miR-5691
- hsa-miR-4772-3p
- hsa-miR-192-5p
- hsa-miR-6805-3p
- hsa-miR-3606-3p
- hsa-miR-525-5p
- hsa-miR-6875-3p
- hsa-miR-5587-3p
- hsa-miR-196a-3p
- hsa-miR-7-2-3p
- hsa-miR-7705
- hsa-let-7b-5p
- hsa-miR-219b-3p
- hsa-miR-511-5p
- hsa-miR-155-5p
- hsa-miR-200c-5p
- hsa-miR-6501-3p
- hsa-miR-6840-3p
- hsa-miR-6890-3p
- hsa-miR-513a-3p
- hsa-miR-3125
- hsa-miR-4448
- hsa-miR-6864-3p
- hsa-miR-665
- hsa-miR-671-3p
- hsa-miR-513c-3p
- hsa-miR-3667-3p
- hsa-miR-4317
- hsa-miR-410-3p
- hsa-miR-93-3p
- hsa-miR-5007-5p
- hsa-miR-6512-3p
- hsa-miR-711
- hsa-miR-3180-5p
- hsa-miR-4793-3p
- hsa-miR-4524a-3p
- hsa-miR-335-5p
- hsa-miR-4667-3p
- hsa-miR-6763-3p
- hsa-miR-324-3p
- hsa-miR-6792-3p
- hsa-miR-5699-5p
- hsa-miR-4797-5p
- hsa-miR-6752-3p
- hsa-miR-6793-3p
- hsa-miR-6859-5p
- hsa-miR-302f
- hsa-miR-6810-3p
- hsa-miR-4695-3p
- hsa-miR-642a-5p
- hsa-miR-25-5p
- hsa-miR-6734-3p
- hsa-miR-1-3p
- hsa-miR-550a-3p
- hsa-miR-3672
- hsa-miR-6720-5p
- hsa-miR-3679-3p
- hsa-miR-766-3p
- hsa-miR-4252
- hsa-miR-218-5p
- hsa-miR-3916
- hsa-miR-5688
- hsa-miR-1301-3p
- hsa-miR-124-3p
- hsa-miR-215-5p
- hsa-miR-658
- hsa-miR-660-3p
- hsa-miR-5047
- hsa-miR-129-5p
- hsa-miR-661
- hsa-miR-3189-5p
- hsa-miR-4659b-3p
- hsa-miR-520a-5p
- hsa-miR-4778-3p
- hsa-miR-6849-3p
- hsa-miR-4691-5p
- hsa-miR-4707-5p
- hsa-miR-495-3p
- hsa-miR-212-5p
- hsa-miR-4659a-3p
- hsa-miR-4695-5p
- hsa-miR-4535
- hsa-miR-1306-5p
- hsa-miR-1470
- hsa-miR-1913
- hsa-miR-486-3p
- hsa-miR-508-5p
- hsa-miR-6736-3p
- hsa-miR-6787-3p
- hsa-miR-6852-5p
- hsa-miR-7703
- hsa-miR-7-1-3p
- hsa-miR-544a
- hsa-miR-4758-3p
- hsa-miR-8057
- hsa-miR-7156-3p
- hsa-miR-6801-3p
- hsa-miR-4768-3p
- hsa-miR-4776-5p
- hsa-miR-924
- hsa-miR-6780b-3p

microRNA set: C-5 sterol desaturase activity (GO:0000248)
